# ZIC2 (Zic family zinc finger 2)

Organism: Homo sapiens
Source: ChEA3 tissue library, brain
Content: genes co-expressed with the factor in samples of this tissue

Co-expressed genes (300):
SKIDA1, NR6A1, SAR1A, PARD6B, TRA2A, ZIC5, PAN3, PTBP2, ANP32E, ARF6, SALL4, OTX2, GPC3, CXADR, STRN3, MFAP2, SHISA2, SNX18P27, CEACAMP9, PRG3, EFNA5, ZFHX4, CHP1, CNN3, IAH1,
CH17-333M13.1, GSTP1, TGFBR1, BAG4, SNRPFP1, SERINC5, EIF4E, MAPK1IP1L, RP11-572P18.1, FANCD2, OCLN, PAFAH1B2, SRP9, HSP90AB1, RP11-300I6.5, ARID2, PRTG, THUMPD1, RPS16P9, RP11-56P9.6, EIF4EP2, TMEM41B, CAPZA1, TSPAN6, UBE3D,
CNTNAP2, MMS22L, LSM12, CSNK1A1, CCNG1, SINHCAF, MIER1, WTAP, PPP1CB, RBBP4P1, REST, ZNF286A, ANKRD10, CNOT9, RPSA2, DCUN1D4, BARD1, TLK1, RP11-217O12.1, TMEM209, TOB1, TOR1AIP2, SLX4IP, HNRNPH1, C1orf56,
SET, RO60, DCP2, BCAT1, MIS18BP1, RPL7, TRIM59, ZNF521, EIF2S3, FIGN, EIF3E, DCLRE1C, OTX1, SBNO1, TMEM33, ZNF121, AASS, ENAH, LDHB, NUP107, ENO1, CKS2, RP11-561N12.6, CRYZ, THRAP3,
RLN1, CBX5, RAD52, LYL1, WEE1, SRSF6, HBP1, C18orf54, MDM4, C9orf72, TAF9B, TOM1L1, RPL3P2, ZNF518B, MTF2, RP11-371A22.1, FAM76A, MORF4L1, NUP43, RP6-24A23.6, MRPL42, MTPAP, CASP2, CRBN, HSPE1P3,
TBL1XR1, PIAS1, SLC30A7, DFFA, EXOSC8, PAICS, FAM234B, RRM1, LMAN1, AJUBA, PRDX3, NOS2, TIAL1, PCNP, BRD3, SIKE1, CTC-359D24.3, G3BP1, PDCD4, DERA, NCAPG, RP4-635E18.9, KRT19P1, HELLS, SSBP2,
FEZF1, RAP2C, OR7E12P, EEF1GP1, LCLAT1, ROR1, PSMA2, FARSB, CENPK, TSPYL1, SLC7A8, TXLNA, ACTG1P11, ACTG1P2, KLHL28, FAM117B, DNAJC16, ADNP, PSMA4, G6PC1, PAMR1, RASSF3, TIA1, H3-3B, KIF23,
FILIP1, SERPINC1, RP11-234B24.6, DDX3Y, BROX, ZNF22, SCN11A, MIR1915HG, INTS6, TTK, MCRIP2P1, SRSF10, TGIF1, AC007325.1, TMEM170A, EML4, WNK3, PTGR1, ITGB3BP, DCUN1D1, NEDD1, RPL15, EEF1A1P19, CHD1, PSMB1,
RP11-111F16.2, IGDCC4, TLE3, ARRDC3, RPL21, HSPD1, SLC9A3P1, PTGIS, CDV3, NUSAP1, AC009133.22, GCNT1, ZNF280B, RP11-485B17.10, PSMB5, CDON, HMGB2, CSTF1, RP11-85G20.2, HMGN2, CCNB2, TMEM256P2, NSUN7, CCNT2P1, NPM1,
EGLN3, ATP5MC2, COLGALT1, TMED4, H2AZ1, AEBP2, TMSB15A, PCLAF, POGLUT1, GLI3, IFT74, TRAPPC2, RNF217, CYP17A1, PPP6R3, SEC22B, DRICH1, XRRA1, ID2, ZNF716, NDUFS5P1, KCNJ13, EIF1AD, BCL10, ZNF709,
AC005307.3, CA14, RARS2, ALG10B, DEPDC1, PCMTD1, AP006285.1, AP006285.2, LDHAL6CP, HSPE1-MOB4, HIBCH, LCTL, AC019084.7, NR2C1, NDC80, SHISAL2A, PSAT1P1, RSPO3, ZNF284, SEMA3A, SCUBE3, AKAP13, RP11-974F13.5, SKA1, LTA4H,
ZNF738, CSRP2, HNRNPA1, BIRC5, GUSBP3, FANCL, HSP90AA6P, SLC25A5P1, TMEM88, MAF, MEST, WDHD1, MARCHF6, TRIM45, OSTC, DMKN, GPR65, CCDC150, LIX1, NANOG, LMX1A, SUMO1, SDR42E1, ATP6V0D2, MOB1A
